rostrocaudal neural tube patterning (GO:0021903)
Homo sapiens, miEAA, GO Annotations indirect mature

microRNAs (9):
hsa-miR-1226-3p hsa-miR-140-3p hsa-miR-148b-3p hsa-miR-26b-5p hsa-miR-4263 hsa-miR-4640-3p hsa-miR-4735-5p hsa-miR-576-5p hsa-miR-6832-3p
